hsa-miR-4665-3p
Homo sapiens, Harmonizome dataset TargetScan Predicted Nonconserved microRNA Targets

Link: http://www.targetscan.org/cgi-bin/targetscan/vert_70/targetscan.cgi?mirg=hsa-miR-4665-3p
Set type: microRNA
Association: target gene-microRNA associations predicted using nonconserved miRNA seed sequences
Measurement: association by computational motif search

Genes (57):
- ADGRF4 (adhesion G protein-coupled receptor F4)
- RBM15B (RNA binding motif protein 15B)
- B3GNT7 (UDP-GlcNAc:betaGal beta-1,3-N-acetylglucosaminyltransferase 7)
- DCAF4L1 (DDB1 and CUL4 associated factor 4 like 1)
- MKRN2 (makorin ring finger protein 2)
- HTRA1 (HtrA serine peptidase 1)
- DYNLL2 (dynein light chain LC8-type 2)
- EID2B (EP300 interacting inhibitor of differentiation 2B)
- SPATA31C2 (SPATA31 subfamily C member 2)
- CRABP2 (cellular retinoic acid binding protein 2)
- DHRS12 (dehydrogenase/reductase 12)
- LINC01600 (long independently transcribed non-coding RNA 1600)
- JADE2 (jade family PHD finger 2)
- PRDM16 (PR/SET domain 16)
- C8orf82 (chromosome 8 open reading frame 82)
- UNC5A (unc-5 netrin receptor A)
- GPM6B (glycoprotein M6B)
- BCAT1 (branched chain amino acid transaminase 1)
- ANKRD17 (ankyrin repeat domain 17)
- CRTC1 (CREB regulated transcription coactivator 1)
- PAX2 (paired box 2)
- RGS19 (regulator of G protein signaling 19)
- LARGE1 (LARGE xylosyl- and glucuronyltransferase 1)
- UTP11 (UTP11 small subunit processome component)
- WDR4 (WDR4 tRNA N7-guanosine methyltransferase non-catalytic subunit)
- NCLN (nicalin)
- RPL28 (ribosomal protein L28)
- CDKN1C (cyclin dependent kinase inhibitor 1C)
- POTEA (POTE ankyrin domain family member A (gene/pseudogene))
- MCRIP2 (MAPK regulated corepressor interacting protein 2)
- ARL6IP5 (ARF like GTPase 6 interacting protein 5)
- SERAC1 (serine active site containing 1)
- GRM1 (glutamate metabotropic receptor 1)
- ZNF350 (zinc finger protein 350)
- TBCCD1 (TBCC domain containing 1)
- SIPA1L3 (signal induced proliferation associated 1 like 3)
- UNC79 (unc-79 subunit of NALCN channel complex)
- VGLL2 (vestigial like family member 2)
- CSNK1G2 (casein kinase 1 gamma 2)
- GOLM1 (golgi membrane protein 1)
- SLC8A1 (solute carrier family 8 member A1)
- CFAP410 (cilia and flagella associated protein 410)
- TBX15 (T-box transcription factor 15)
- PLAG1 (PLAG1 zinc finger)
- VBP1 (VHL binding protein 1)
- BOK (BCL2 family apoptosis regulator BOK)
- DNAH2 (dynein axonemal heavy chain 2)
- PRDM7 (PR/SET domain 7)
- SNTB1 (syntrophin beta 1)
- CHL1 (cell adhesion molecule L1 like)
- KCNA7 (potassium voltage-gated channel subfamily A member 7)
- CKAP4 (cytoskeleton associated protein 4)
- C5 (complement C5)
- IRAK2 (interleukin 1 receptor associated kinase 2)
- MMP25 (matrix metallopeptidase 25)
- RHOU (ras homolog family member U)
- NIPA1 (NIPA magnesium transporter 1)
